GO term: alpha-glucosidase activity
Species: Canis lupus familiaris
Database: Gene Ontology annotations
Description: Catalysis of the hydrolysis of terminal, non-reducing alpha-linked alpha-D-glucose residue with release of alpha-D-glucose.
Identifier: GO:0090599
Parent terms: is a glucosidase activity
Child terms with annotated genes: amylo-alpha-1,6-glucosidase activity (1); glucan 1,4-alpha-glucosidase activity (6); alpha-1,4-glucosidase activity (5); Glc3Man9GlcNAc2 oligosaccharide glucosidase activity (1); oligo-1,6-glucosidase activity (1); sucrose alpha-glucosidase activity (1); glucan 1,3-alpha-glucosidase activity (1); glucan 1,6-alpha-glucosidase activity (1); Glc2Man9GlcNAc2 oligosaccharide glucosidase activity (1)
Aspect: molecular function
Evidence codes: IEA electronic annotation

Genes annotated directly (2):
- GANAB (glucosidase II alpha subunit): enables, IEA
- GANC (glucosidase alpha, neutral C): enables, IEA

Further genes annotated to more specific terms (6):
- AGL (amylo-alpha-1, 6-glucosidase, 4-alpha-glucanotransferase)
- GAA (alpha glucosidase)
- MGAM (maltase-glucoamylase)
- MGAM2 (maltase-glucoamylase 2 (putative))
- MOGS (mannosyl-oligosaccharide glucosidase)
- SI (sucrase-isomaltase)
